GTP biosynthetic process
Xenopus tropicalis, Gene Ontology annotations

The chemical reactions and pathways resulting in the formation of GTP, guanosine triphosphate.

Identifier: GO:0006183
Synonyms: GTP anabolism; GTP biosynthesis; GTP formation; GTP synthesis
Parent terms: is a nucleoside triphosphate biosynthetic process; is a purine ribonucleotide biosynthetic process; is a purine ribonucleoside triphosphate biosynthetic process; is a GTP metabolic process
Aspect: biological process
Evidence codes: IBA biological aspect of ancestor; IEA electronic annotation

Genes annotated directly (2):
- impdh1 (inosine monophosphate dehydrogenase 1): involved in, IBA
- impdh2 (IMP (inosine 5'-monophosphate) dehydrogenase 2): involved in, IBA

Genes annotated directly: acts upstream of or within, IEA (7):
- nme6 (NME/NM23 nucleoside diphosphate kinase 6)
- nme4 (NME/NM23 nucleoside diphosphate kinase 4)
- nme9 (NME/NM23 family member 9)
- nme7 (NME/NM23 family member 7)
- nme2 (NME/NM23 nucleoside diphosphate kinase 2)
- nme3 (NME/NM23 nucleoside diphosphate kinase 3)
- nme5 (NME/NM23 family member 5)
